Organism: Homo sapiens
Source: HGNC gene groups

Members (9):
EXOC1, EXOC2, EXOC3, EXOC4, EXOC5, EXOC6, EXOC6B, EXOC7, EXOC8

Gene group: Exocyst complex (EXOC)
The exocyst is an octameric protein complex involved in vesicle trafficking, specifically the tethering and spatial targeting of post- Golgi vesicles to the plasma membrane prior to vesicle fusion. It is implicated in a number of cell processes, including exocytosis and also cell migration and growth.
Identifier: HGNC group 1055
